# GOBP_REGULATION_OF_CAMP_PKA_SIGNAL_TRANSDUCTION

Organism: Homo sapiens
Source: MSigDB 2026.2.Hs, GO biological process

regulation of cAMP/PKA signal transduction

Members (51):
ADCYAP1 ADIPOQ AKAP6 APP CALCR GHRH IAPP LPAR1 LRRK2 MC1R MIF MYOM1 NPS NPSR1 NRXN1 PDE10A PDE11A PDE1A PDE1B PDE1C PDE2A PDE3A PDE3B PDE4A PDE4B
PDE4C PDE4D PDE5A PDE6A PDE6B PDE6C PDE7A PDE7B PDE8A PDE8B PDE9A PJA1 PJA2 PKIA PRKAR1A PRKAR1B PRKAR2A PRKAR2B RAB13 RAMP3 RBM12 SCT STK25 TTN UCN
VIP

Exact source: GO:0141161
